Organism: Mus musculus
Source: Alliance of Genome Resources curated wild-type expression
Aspect: anatomical structure

Genes expressed here (1):
- Frat1 (frequently rearranged in advanced T cell lymphomas): (TS25, knock-in reporter) PMID:10534617

Structure: right lung accessory lobe bronchiole
Identifier: EMAPA:19002
Parent terms: is a right lung bronchiole; part of right lung accessory lobe
